# Prolonged bleeding time

Organism: Homo sapiens
Source: DisGeNET, all sources
Class: Finding

Score 0.1 to 0.3 (39):
CALR, RUNX1, CD36, F2, F5, GATA1, GATA2, GNAS, GP1BA, GP1BB, GP9, HPS1, ITGA2B, ITGB3, JAK2, MPL, MYH9, NF1, MAP2K2, TBXAS1, TEK, TP53, VWF, WAS, WIPF1,
GFI1B, ADAMTS2, BMS1, SH2B3, RASGRP2, SLC35A1, HPS5, NBEAL2, GP6, RIN2, DLL4, TET2, AGGF1, HPS6

UMLS: C0151529
